GO term: sterol 14-demethylase activity
Species: Candida tropicalis MYA-3404
Database: Gene Ontology annotations
Description: Catalysis of the reaction: a 14alpha-methyl steroid + 3 O2 + 3 reduced [NADPH-hemoprotein reductase] = a delta14 steroid + formate + 4 H+ + 4 H2O + 3 oxidized [NADPH-hemoprotein reductase].
Identifier: GO:0008398
Parent terms: is a oxidoreductase activity, acting on paired donors, with incorporation or reduction of molecular oxygen, reduced flavin or flavoprotein as one donor, and incorporation of one atom of oxygen; is a demethylase activity
Aspect: molecular function
Evidence codes: IEA electronic annotation

Genes annotated directly (1):
- ERG11 (sterol 14-demethylase): enables, IEA
